congenital malabsorptive diarrhea 4
Xenopus laevis, Alliance of Genome Resources disease annotations

A congenital diarrhea characterized by severe intestinal malabsorption and an absence of enteroendocrine cells that has material basis in mutation in the gene encoding neurogenin-3 (NEUROG3) on chromosome 10q21.3.

Identifier: DOID:0060779
Synonyms: congenital malabsorptive diarrhea 4 with diabetes mellitus and combined pituitary hormone deficiency; congenital malabsorptive diarrhea due to paucity of enteroendocrine cells; congenital malabsorptive diarrhea with diabetes mellitus and combined pituitary hormone deficiency; congenital malabsorptive diarrhoea 4; congenital malabsorptive diarrhoea due to paucity of enteroendocrine cells; DIAR4
Parent terms: is a secretory diarrhea; is a autosomal recessive disease; is a congenital diarrhea; is a Malabsorption Syndromes
Evidence codes: IEA electronic annotation

Associated genes (2):
- neurog3.L (neurogenin 3 L homeolog): implicated via orthology, IEA based on NEUROG3 (Hsa)
- neurog3.S (neurogenin 3 S homeolog): implicated via orthology, IEA based on NEUROG3 (Hsa)
